PITPNM1
Homo sapiens, miEAA, miRTarBase mature

microRNAs (2):
hsa-miR-221-3p, hsa-miR-432-5p
